# acylglycerol homeostasis

Organism: Canis lupus familiaris
Source: Gene Ontology annotations
Aspect: biological process
Evidence codes: IBA biological aspect of ancestor; IEA electronic annotation

Any process involved in the maintenance of an internal steady state of acylglycerol within an organism or cell.

Genes annotated directly (5):
- ANGPTL3 (angiopoietin like 3): involved in, IEA
- APOA1 (apolipoprotein A1): involved in, IBA; IEA
- APOA4 (apolipoprotein A4): involved in, IBA; IEA
- APOA5 (apolipoprotein A5): involved in, IBA; IEA
- APOE (apolipoprotein E): involved in, IEA

Further genes annotated to more specific terms (18):
ANGPTL4, ANGPTL8, APOC2, APOC3, APOC4, C1QTNF3, DGAT2, FBN1, GPIHBP1, HNF4A, LDAH, LIPC, MED13, MTLN, NR1H4, PLA2G12B, PNPLA2, PNPLA8

Identifier: GO:0055090
Synonyms: glyceride homeostasis
Parent terms: is a lipid homeostasis
Child terms with annotated genes: triglyceride homeostasis (22)
